Organism: Homo sapiens
Source: miEAA, GO Annotations indirect mature

microRNAs (538):
hsa-let-7a-2-3p, hsa-let-7a-3p, hsa-let-7a-5p, hsa-let-7b-3p, hsa-let-7b-5p, hsa-let-7c-5p, hsa-let-7d-5p, hsa-let-7e-5p, hsa-let-7f-1-3p, hsa-let-7f-5p, hsa-let-7g-3p, hsa-let-7g-5p, hsa-let-7i-5p, hsa-miR-1-3p, hsa-miR-101-3p, hsa-miR-101-5p, hsa-miR-106a-5p, hsa-miR-106b-5p, hsa-miR-107, hsa-miR-10a-5p, hsa-miR-10b-3p, hsa-miR-1178-3p, hsa-miR-1193, hsa-miR-1208, hsa-miR-122-5p,
hsa-miR-1224-3p, hsa-miR-1225-3p, hsa-miR-1226-5p, hsa-miR-1233-3p, hsa-miR-1233-5p, hsa-miR-1237-5p, hsa-miR-124-3p, hsa-miR-1247-3p, hsa-miR-1249-5p, hsa-miR-1255a, hsa-miR-1255b-5p, hsa-miR-1256, hsa-miR-125a-3p, hsa-miR-125a-5p, hsa-miR-125b-2-3p, hsa-miR-126-3p, hsa-miR-1266-3p, hsa-miR-1268a, hsa-miR-1268b, hsa-miR-1273h-5p, hsa-miR-1277-5p, hsa-miR-128-3p, hsa-miR-1285-3p, hsa-miR-1287-5p, hsa-miR-1288-5p,
hsa-miR-129-5p, hsa-miR-1290, hsa-miR-1294, hsa-miR-1296-5p, hsa-miR-1301-3p, hsa-miR-1304-3p, hsa-miR-1305, hsa-miR-130a-3p, hsa-miR-130b-3p, hsa-miR-1321, hsa-miR-133a-3p, hsa-miR-1343-5p, hsa-miR-135a-5p, hsa-miR-136-3p, hsa-miR-140-3p, hsa-miR-141-5p, hsa-miR-142-3p, hsa-miR-142-5p, hsa-miR-143-5p, hsa-miR-144-3p, hsa-miR-144-5p, hsa-miR-145-5p, hsa-miR-1468-3p, hsa-miR-146a-5p, hsa-miR-1470,
hsa-miR-148a-3p, hsa-miR-148b-3p, hsa-miR-149-3p, hsa-miR-149-5p, hsa-miR-150-5p, hsa-miR-155-5p, hsa-miR-15b-3p, hsa-miR-15b-5p, hsa-miR-16-5p, hsa-miR-17-3p, hsa-miR-17-5p, hsa-miR-1827, hsa-miR-185-5p, hsa-miR-186-3p, hsa-miR-186-5p, hsa-miR-187-5p, hsa-miR-188-5p, hsa-miR-190a-3p, hsa-miR-1914-3p, hsa-miR-1915-3p, hsa-miR-192-3p, hsa-miR-192-5p, hsa-miR-193b-3p, hsa-miR-196b-3p, hsa-miR-197-3p,
hsa-miR-199a-3p, hsa-miR-199a-5p, hsa-miR-199b-3p, hsa-miR-199b-5p, hsa-miR-200b-3p, hsa-miR-200c-3p, hsa-miR-202-3p, hsa-miR-203a-3p, hsa-miR-205-3p, hsa-miR-205-5p, hsa-miR-20a-5p, hsa-miR-20b-5p, hsa-miR-21-5p, hsa-miR-2115-5p, hsa-miR-212-5p, hsa-miR-215-5p, hsa-miR-216a-3p, hsa-miR-221-3p, hsa-miR-222-3p, hsa-miR-223-5p, hsa-miR-224-5p, hsa-miR-23b-3p, hsa-miR-24-3p, hsa-miR-2467-3p, hsa-miR-2467-5p,
hsa-miR-26a-5p, hsa-miR-26b-5p, hsa-miR-27a-3p, hsa-miR-27b-3p, hsa-miR-296-3p, hsa-miR-29a-3p, hsa-miR-29b-3p, hsa-miR-29c-3p, hsa-miR-300, hsa-miR-301a-3p, hsa-miR-301b-3p, hsa-miR-302a-3p, hsa-miR-302b-3p, hsa-miR-302c-3p, hsa-miR-302d-3p, hsa-miR-302e, hsa-miR-30a-5p, hsa-miR-30b-3p, hsa-miR-30c-1-3p, hsa-miR-30c-2-3p, hsa-miR-31-5p, hsa-miR-3122, hsa-miR-3126-5p, hsa-miR-3133, hsa-miR-3135b,
hsa-miR-3136-3p, hsa-miR-3144-5p, hsa-miR-3148, hsa-miR-3150b-3p, hsa-miR-3151-3p, hsa-miR-3151-5p, hsa-miR-3157-5p, hsa-miR-3163, hsa-miR-3165, hsa-miR-3173-3p, hsa-miR-3175, hsa-miR-3178, hsa-miR-3185, hsa-miR-3186-3p, hsa-miR-3187-5p, hsa-miR-3188, hsa-miR-3191-3p, hsa-miR-3192-3p, hsa-miR-32-3p, hsa-miR-32-5p, hsa-miR-320a-3p, hsa-miR-320b, hsa-miR-320c, hsa-miR-320d, hsa-miR-324-3p,
hsa-miR-329-3p, hsa-miR-330-5p, hsa-miR-331-3p, hsa-miR-335-5p, hsa-miR-338-3p, hsa-miR-33a-5p, hsa-miR-33b-5p, hsa-miR-340-5p, hsa-miR-342-3p, hsa-miR-345-3p, hsa-miR-34a-3p, hsa-miR-34a-5p, hsa-miR-34c-3p, hsa-miR-3612, hsa-miR-3613-3p, hsa-miR-362-3p, hsa-miR-363-5p, hsa-miR-3650, hsa-miR-3652, hsa-miR-3661, hsa-miR-3666, hsa-miR-367-5p, hsa-miR-3678-3p, hsa-miR-3681-3p, hsa-miR-3682-3p,
hsa-miR-3685, hsa-miR-3688-3p, hsa-miR-3689a-3p, hsa-miR-3689b-3p, hsa-miR-3689c, hsa-miR-3689d, hsa-miR-369-3p, hsa-miR-3691-5p, hsa-miR-370-5p, hsa-miR-372-3p, hsa-miR-373-3p, hsa-miR-374a-5p, hsa-miR-374b-5p, hsa-miR-377-3p, hsa-miR-378g, hsa-miR-381-3p, hsa-miR-383-3p, hsa-miR-384, hsa-miR-3913-5p, hsa-miR-3924, hsa-miR-3929, hsa-miR-3941, hsa-miR-3974, hsa-miR-3975, hsa-miR-410-3p,
hsa-miR-4257, hsa-miR-4263, hsa-miR-4266, hsa-miR-4267, hsa-miR-4268, hsa-miR-4278, hsa-miR-4284, hsa-miR-4295, hsa-miR-4297, hsa-miR-4300, hsa-miR-4306, hsa-miR-431-5p, hsa-miR-4310, hsa-miR-4314, hsa-miR-4316, hsa-miR-4325, hsa-miR-4329, hsa-miR-433-5p, hsa-miR-4330, hsa-miR-4423-5p, hsa-miR-4424, hsa-miR-4429, hsa-miR-4430, hsa-miR-4433a-3p, hsa-miR-4433b-3p,
hsa-miR-4435, hsa-miR-4447, hsa-miR-4448, hsa-miR-4453, hsa-miR-4457, hsa-miR-4458, hsa-miR-4472, hsa-miR-4478, hsa-miR-4481, hsa-miR-4486, hsa-miR-4488, hsa-miR-4489, hsa-miR-4495, hsa-miR-4500, hsa-miR-4505, hsa-miR-4508, hsa-miR-450a-1-3p, hsa-miR-4510, hsa-miR-4517, hsa-miR-4524a-3p, hsa-miR-4528, hsa-miR-4530, hsa-miR-4534, hsa-miR-4536-5p, hsa-miR-4538,
hsa-miR-454-3p, hsa-miR-4633-3p, hsa-miR-4639-3p, hsa-miR-4643, hsa-miR-4644, hsa-miR-4649-3p, hsa-miR-4652-3p, hsa-miR-4652-5p, hsa-miR-4659a-3p, hsa-miR-4659b-3p, hsa-miR-466, hsa-miR-4662a-5p, hsa-miR-4666a-3p, hsa-miR-4667-3p, hsa-miR-4668-5p, hsa-miR-4672, hsa-miR-4683, hsa-miR-4687-3p, hsa-miR-4688, hsa-miR-4691-3p, hsa-miR-4695-3p, hsa-miR-4695-5p, hsa-miR-4697-5p, hsa-miR-4699-5p, hsa-miR-4716-3p,
hsa-miR-4722-5p, hsa-miR-4723-5p, hsa-miR-4724-3p, hsa-miR-4725-5p, hsa-miR-4728-5p, hsa-miR-4731-3p, hsa-miR-4731-5p, hsa-miR-4739, hsa-miR-4745-5p, hsa-miR-4747-5p, hsa-miR-4753-5p, hsa-miR-4756-5p, hsa-miR-4757-5p, hsa-miR-4762-3p, hsa-miR-4763-5p, hsa-miR-4768-3p, hsa-miR-4768-5p, hsa-miR-4776-3p, hsa-miR-4778-3p, hsa-miR-4779, hsa-miR-4784, hsa-miR-4789-3p, hsa-miR-4789-5p, hsa-miR-4795-5p, hsa-miR-4801,
hsa-miR-483-3p, hsa-miR-484, hsa-miR-485-5p, hsa-miR-486-3p, hsa-miR-490-3p, hsa-miR-5008-5p, hsa-miR-5009-3p, hsa-miR-500a-3p, hsa-miR-5011-5p, hsa-miR-504-3p, hsa-miR-506-3p, hsa-miR-5089-3p, hsa-miR-5089-5p, hsa-miR-5093, hsa-miR-511-3p, hsa-miR-512-3p, hsa-miR-513b-5p, hsa-miR-5189-3p, hsa-miR-5189-5p, hsa-miR-518a-5p, hsa-miR-5194, hsa-miR-5196-5p, hsa-miR-519a-3p, hsa-miR-519d-3p, hsa-miR-520a-3p,
hsa-miR-520b-3p, hsa-miR-520c-3p, hsa-miR-520d-3p, hsa-miR-520d-5p, hsa-miR-520e-3p, hsa-miR-520g-3p, hsa-miR-520h, hsa-miR-524-5p, hsa-miR-526b-3p, hsa-miR-527, hsa-miR-548ac, hsa-miR-548ae-3p, hsa-miR-548ah-3p, hsa-miR-548aj-3p, hsa-miR-548aj-5p, hsa-miR-548am-3p, hsa-miR-548an, hsa-miR-548aq-3p, hsa-miR-548aw, hsa-miR-548bb-3p, hsa-miR-548c-3p, hsa-miR-548d-3p, hsa-miR-548f-5p, hsa-miR-548g-5p, hsa-miR-548h-3p,
hsa-miR-548j-3p, hsa-miR-548v, hsa-miR-548x-3p, hsa-miR-548x-5p, hsa-miR-548z, hsa-miR-5571-5p, hsa-miR-5580-3p, hsa-miR-5581-5p, hsa-miR-5582-5p, hsa-miR-5583-3p, hsa-miR-5589-5p, hsa-miR-5590-3p, hsa-miR-5591-5p, hsa-miR-564, hsa-miR-568, hsa-miR-5692b, hsa-miR-5692c, hsa-miR-5693, hsa-miR-5698, hsa-miR-574-5p, hsa-miR-5787, hsa-miR-584-3p, hsa-miR-584-5p, hsa-miR-603, hsa-miR-605-3p,
hsa-miR-6089, hsa-miR-612, hsa-miR-6127, hsa-miR-6129, hsa-miR-6130, hsa-miR-6133, hsa-miR-6134, hsa-miR-615-3p, hsa-miR-615-5p, hsa-miR-619-5p, hsa-miR-624-3p, hsa-miR-625-5p, hsa-miR-628-5p, hsa-miR-631, hsa-miR-640, hsa-miR-647, hsa-miR-6499-3p, hsa-miR-650, hsa-miR-6500-5p, hsa-miR-6501-5p, hsa-miR-6506-5p, hsa-miR-6507-5p, hsa-miR-651-3p, hsa-miR-6513-5p, hsa-miR-6514-3p,
hsa-miR-664b-5p, hsa-miR-665, hsa-miR-671-5p, hsa-miR-6715a-3p, hsa-miR-6726-5p, hsa-miR-6731-5p, hsa-miR-6732-5p, hsa-miR-6734-5p, hsa-miR-6738-5p, hsa-miR-6742-5p, hsa-miR-6743-5p, hsa-miR-6744-3p, hsa-miR-6744-5p, hsa-miR-6745, hsa-miR-6746-5p, hsa-miR-6747-3p, hsa-miR-6748-5p, hsa-miR-6756-5p, hsa-miR-6758-5p, hsa-miR-6760-3p, hsa-miR-6764-5p, hsa-miR-6766-5p, hsa-miR-6768-3p, hsa-miR-6770-5p, hsa-miR-6772-3p,
hsa-miR-6778-3p, hsa-miR-6778-5p, hsa-miR-6779-5p, hsa-miR-6780a-5p, hsa-miR-6781-5p, hsa-miR-6783-5p, hsa-miR-6785-5p, hsa-miR-6787-3p, hsa-miR-6788-5p, hsa-miR-6790-3p, hsa-miR-6794-3p, hsa-miR-6794-5p, hsa-miR-6796-5p, hsa-miR-6797-5p, hsa-miR-6798-5p, hsa-miR-6799-5p, hsa-miR-6800-5p, hsa-miR-6802-5p, hsa-miR-6805-5p, hsa-miR-6806-5p, hsa-miR-6807-5p, hsa-miR-6808-5p, hsa-miR-6810-5p, hsa-miR-6813-3p, hsa-miR-6814-5p,
hsa-miR-6818-5p, hsa-miR-6821-3p, hsa-miR-6821-5p, hsa-miR-6822-3p, hsa-miR-6824-5p, hsa-miR-6825-5p, hsa-miR-6830-5p, hsa-miR-6833-3p, hsa-miR-6834-5p, hsa-miR-6840-3p, hsa-miR-6842-3p, hsa-miR-6846-5p, hsa-miR-6848-5p, hsa-miR-6851-5p, hsa-miR-6856-5p, hsa-miR-6860, hsa-miR-6867-5p, hsa-miR-6870-5p, hsa-miR-6871-5p, hsa-miR-6873-3p, hsa-miR-6875-3p, hsa-miR-6875-5p, hsa-miR-6877-5p, hsa-miR-6878-3p, hsa-miR-6883-5p,
hsa-miR-6884-5p, hsa-miR-6888-5p, hsa-miR-6891-5p, hsa-miR-6893-5p, hsa-miR-6894-3p, hsa-miR-6894-5p, hsa-miR-7106-5p, hsa-miR-7111-5p, hsa-miR-7112-5p, hsa-miR-7113-5p, hsa-miR-7155-3p, hsa-miR-7157-5p, hsa-miR-7160-5p, hsa-miR-7162-3p, hsa-miR-744-3p, hsa-miR-765, hsa-miR-766-3p, hsa-miR-7977, hsa-miR-8065, hsa-miR-8070, hsa-miR-8085, hsa-miR-8485, hsa-miR-877-3p, hsa-miR-887-5p, hsa-miR-891a-3p,
hsa-miR-9-5p, hsa-miR-920, hsa-miR-92a-2-5p, hsa-miR-92a-3p, hsa-miR-92b-3p, hsa-miR-93-3p, hsa-miR-93-5p, hsa-miR-939-5p, hsa-miR-940, hsa-miR-942-5p, hsa-miR-9500, hsa-miR-98-3p, hsa-miR-98-5p

microRNA set: leukocyte migration (GO:0050900)
